Organism: Mus musculus (genes given as human orthologs)
Source: Harmonizome dataset WikiPathways Pathways 2014
Set type: pathway

Genes (40):
- ERCC3 (ERCC excision repair 3, TFIIH core complex helicase subunit)
- ILK (integrin linked kinase)
- MNAT1 (MNAT1 component of CDK activating kinase)
- POLR2H (RNA polymerase II, I and III subunit H)
- GTF2H4 (general transcription factor IIH subunit 4)
- POLR3H (RNA polymerase III subunit H)
- POLR3D (RNA polymerase III subunit D)
- POLR2I (RNA polymerase II subunit I)
- POLR1D (RNA polymerase I and III subunit D)
- CDK7 (cyclin dependent kinase 7)
- GTF2H2 (general transcription factor IIH subunit 2)
- POLR3E (RNA polymerase III subunit E)
- CCNH (cyclin H)
- POLR2C (RNA polymerase II subunit C)
- GTF2E1 (general transcription factor IIE subunit 1)
- POLR1B (RNA polymerase I subunit B)
- POLR2B (RNA polymerase II subunit B)
- TAF9 (TATA-box binding protein associated factor 9)
- POLR1C (RNA polymerase I and III subunit C)
- POLR1A (RNA polymerase I subunit A)
- GTF2B (general transcription factor IIB)
- GTF2F2 (general transcription factor IIF subunit 2)
- TBP (TATA-box binding protein)
- POLR2J (RNA polymerase II subunit J)
- TAF6 (TATA-box binding protein associated factor 6)
- ERCC2 (ERCC excision repair 2, TFIIH core complex helicase subunit)
- POLR2G (RNA polymerase II subunit G)
- TAF7 (TATA-box binding protein associated factor 7)
- POLR2A (RNA polymerase II subunit A)
- POLR3K (RNA polymerase III subunit K)
- TAF12 (TATA-box binding protein associated factor 12)
- POLR2K (RNA polymerase II, I and III subunit K)
- TAF13 (TATA-box binding protein associated factor 13)
- GTF2H1 (general transcription factor IIH subunit 1)
- TAF5 (TATA-box binding protein associated factor 5)
- GTF2H3 (general transcription factor IIH subunit 3)
- POLR2E (RNA polymerase II, I and III subunit E)
- GTF2A2 (general transcription factor IIA subunit 2)
- POLR3B (RNA polymerase III subunit B)
- GTF2E2 (general transcription factor IIE subunit 2)

Gene list: Eukaryotic Transcription Initiation(Mus musculus)
Link: http://www.wikipathways.org/instance/WP567_r69915
